Organism: Rattus norvegicus
Source: miEAA, GO Annotations indirect mature

microRNAs (1):
rno-miR-107-3p

microRNA set: regulation of fatty acid beta-oxidation (GO:0031998)
